# acetylcholine receptor activator activity

Organism: Caenorhabditis elegans
Source: Gene Ontology annotations
Aspect: molecular function
Evidence codes: IDA direct assay

Interacting (directly or indirectly) with acetylcholine receptors such that the proportion of receptors in the active form is increased.

Genes annotated directly (1):
- molo-1 (MOLO1 domain-containing protein): enables, IDA PMID:22922783

Identifier: GO:0030549
Parent terms: is a signaling receptor activator activity; is a acetylcholine receptor regulator activity
